Organism: Xenopus tropicalis
Source: Gene Ontology annotations
Aspect: molecular function
Evidence codes: IBA biological aspect of ancestor; IEA electronic annotation

Genes annotated directly (4):
- cnnm4 (cyclin and CBS domain divalent metal cation transport mediator 4): enables, IBA
- slc4a10: enables, IEA
- slc4a7 (solute carrier family 4, sodium bicarbonate cotransporter, member 7): enables, IEA
- slc4a8 (solute carrier family 4, sodium bicarbonate cotransporter, member 8): enables, IEA

Further genes annotated to more specific terms (133):
asic1, asic2, asic4, asic5, atp12al, atp1a1, atp1a2, atp1a3, atp4a, cacna1a, cacna1b, cacna1c, cacna1e, cacna1f, cacna1s, grik1, grik2, grik3, grik4, grik5, inhbc, LOC100487899, LOC100488353, LOC100495031, LOC100496215,
LOC100496635, LOC100497753, LOC101731449, LOC101732756, LOC116408890, LOC116411522, lyl1, mfsd2a, pkd2, pkd2l1, scn1a, scn2a, scn3a, scn4a, scn5a, scn8a, scnn1a, scnn1b, scnn1d, scnn1g, scnn1gl, slc10a1, slc10a2, slc10a3, slc10a4,
slc10a6, slc12a1, slc12a2, slc12a3, slc12a3l, slc13a1, slc13a2, slc13a3, slc13a4, slc13a4l, slc13a5, slc17a7, slc18a1, slc18a1.3, slc18a1.4, slc18a1.5, slc18a1.7, slc18a1.8, slc18a2, slc1a1, slc1a2, slc1a3, slc1a6, slc1a7, slc20a1,
slc20a2, slc23a2, slc24a1, slc24a2, slc24a3, slc24a4, slc24a5, slc28a1, slc28a3, slc34a2, slc34a3, slc38a2, slc4a4, slc4a5, slc4a9, slc5a10, slc5a12, slc5a2, slc5a5, slc5a6, slc5a7, slc5a7-like.2, slc5a8, slc5a9, slc6a1,
slc6a11, slc6a12, slc6a14, slc6a14.2, slc6a15, slc6a2, slc6a20, slc6a3, slc6a4, slc6a5, slc6a6, slc6a7, slc6a7l, slc6a8, slc6a8l, slc6a9, slc8a1, slc8a2, slc8a3, slc9a1, slc9a2, slc9a2l, slc9a3, slc9a4, slc9a5,
slc9a6, slc9a7, slc9a8, slc9a9, tpcn1, tpcn2, XB5944457, zfyve9

GO term: sodium ion transmembrane transporter activity
Enables the transfer of sodium ions (Na+) from one side of a membrane to the other.
Identifier: GO:0015081
Synonyms: sodium transporter activity
Parent terms: is a metal ion transmembrane transporter activity
Child terms with annotated genes: sodium channel activity (35); calcium:sodium antiporter activity (10); P-type sodium transporter activity (5); solute:sodium symporter activity (76); sodium:proton antiporter activity (10)
